SHC1 events in ERBB2 signaling
Rattus norvegicus, Reactome, Enrichment Map gene sets

Identifier: R-RNO-1250196.1
Note: members projected from human orthologs

Genes (15):
- Btc (betacellulin)
- Egf (epidermal growth factor)
- Egfr (epidermal growth factor receptor)
- Erbb2 (erb-b2 receptor tyrosine kinase 2)
- Erbb3 (erb-b2 receptor tyrosine kinase 3)
- Erbb4 (erb-b2 receptor tyrosine kinase 4)
- Ereg (epiregulin)
- Hbegf (heparin-binding EGF-like growth factor)
- Nrg2 (neuregulin 2)
- Nrg3 (neuregulin 3)
- Prkca (protein kinase C, alpha)
- Prkcd (protein kinase C, delta)
- Prkce (protein kinase C, epsilon)
- Ptpn12 (protein tyrosine phosphatase, non-receptor type 12)
- Shc1 (SHC adaptor protein 1)
